# SDHAF1

Organism: Homo sapiens
Source: miEAA, miRTarBase mature

microRNAs (37):
hsa-miR-4646-5p, hsa-miR-4747-5p, hsa-miR-4279, hsa-miR-7851-3p, hsa-miR-377-5p, hsa-miR-6499-3p, hsa-miR-3176, hsa-miR-455-3p, hsa-miR-5571-5p, hsa-miR-4252, hsa-miR-6836-3p, hsa-miR-4731-5p, hsa-miR-6516-5p, hsa-miR-5196-5p, hsa-miR-619-5p, hsa-miR-1295b-3p, hsa-miR-668-5p, hsa-miR-6878-3p, hsa-miR-5089-5p, hsa-miR-6778-3p, hsa-miR-7846-3p, hsa-miR-490-3p, hsa-miR-658, hsa-miR-4757-5p, hsa-miR-204-3p,
hsa-miR-1976, hsa-miR-498-5p, hsa-miR-6086, hsa-miR-5589-5p, hsa-miR-6744-3p, hsa-miR-6506-5p, hsa-miR-3186-5p, hsa-miR-5001-3p, hsa-miR-3922-3p, hsa-miR-6720-3p, hsa-miR-6807-5p, hsa-miR-1247-3p
